Organism: Candida tropicalis MYA-3404
Source: Gene Ontology annotations
Aspect: molecular function
Evidence codes: IEA electronic annotation

Genes annotated directly (2):
- DAL1 (allantoinase): enables, IEA
- URA4 (dihydroorotase): enables, IEA

Further genes annotated to more specific terms (1):
CTRG_01840

GO term: hydrolase activity, acting on carbon-nitrogen (but not peptide) bonds, in cyclic amides
Catalysis of the hydrolysis of any non-peptide carbon-nitrogen bond in a cyclic amide.
Identifier: GO:0016812
Parent terms: is a hydrolase activity, acting on carbon-nitrogen (but not peptide) bonds
Child terms with annotated genes: dihydroorotase activity (1); hydroxyisourate hydrolase activity (1)
